microRNA set: positive regulation of epithelial cell proliferation involved in prostate gland development
Species: Mus musculus
Database: miEAA, miRPathDB GO Biological process mature

microRNAs (2):
- mmu-miR-503-5p
- mmu-miR-664-3p
